Structure: optic chiasma
Species: Mus musculus
Database: Alliance of Genome Resources curated wild-type expression
Identifier: EMAPA:17603
Parent terms: part of eye
Aspect: anatomical structure

Genes expressed here (52):
- Alk (anaplastic lymphoma kinase): (TS20, immunohistochemistry) PMID:16458083; (TS20, RNA in situ) PMID:16458083; 1 more
- Btg2 (BTG anti-proliferation factor 2): (TS20, RNA in situ) PMID:18195048
- Calb2 (calbindin 2): (TS21, immunohistochemistry) PMID:10479068
- Cd44 (CD44 antigen): (TS20, immunohistochemistry) PMID:7514428; (TS22, immunohistochemistry) PMID:7514428
- Cntn2 (contactin 2): (TS23, immunohistochemistry) PMID:8089271; (TS22, immunohistochemistry) PMID:8089271; 2 more
- Ctsb (cathepsin B): (TS27, RNA in situ) PMID:21648018; (TS20, RNA in situ) PMID:21648018
- Ctsd (cathepsin D): (TS28, RNA in situ) PMID:21648018; (TS20, RNA in situ) PMID:21648018; 2 more
- Dclk2 (doublecortin-like kinase 2): (TS27, RNA in situ) PMID:18075264
- Dlg1 (discs large MAGUK scaffold protein 1): (TS20, knock-in reporter) PMID:11238884
- Dlk1 (delta like non-canonical Notch ligand 1): (TS24, immunohistochemistry) PMID:30888503
- Efnb2 (ephrin B2): (TS21, RNA in situ) PMID:12971893; (TS24, immunohistochemistry) PMID:15240555; 4 more
- Efnb3 (ephrin B3): (TS22, RNA in situ) PMID:12971893
- Epha3 (Eph receptor A3): (TS23, immunohistochemistry) PMID:15892098; (TS22, immunohistochemistry) PMID:15892098
- Ephb2 (Eph receptor B2): (TS24, immunohistochemistry) PMID:15240555
- Eva1c (eva-1 homolog C): (TS27, immunohistochemistry) PMID:24040182; (TS28, immunohistochemistry) PMID:24040182; 2 more
- Fgf18 (fibroblast growth factor 18): (TS22, RNA in situ) PMID:16123981
- Fgf8 (fibroblast growth factor 8): (TS20, RNA in situ) PMID:7768185; (TS22, RNA in situ) PMID:16123981
- Fgfr1 (fibroblast growth factor receptor 1): (TS22, immunohistochemistry) PMID:12209838; (TS23, immunohistochemistry) PMID:12209838; 1 more
- Foxg1 (forkhead box G1): (TS20, RNA in situ) PMID:23624311
- Fut4 (fucosyltransferase 4): (TS22, immunohistochemistry) PMID:30201307; (TS22, immunohistochemistry) PMID:10510186; 2 more
- Gli3 (GLI-Kruppel family member GLI3): (TS20, RNA in situ) PMID:16957084
- Hs6st1 (heparan sulfate 6-O-sulfotransferase 1): (TS22, RNA in situ) PMID:21951307
- Hs6st2 (heparan sulfate 6-O-sulfotransferase 2): (TS22, RNA in situ) PMID:21951307
- Hs6st3 (heparan sulfate 6-O-sulfotransferase 3): (TS22, RNA in situ) PMID:21951307
- Itgb8 (integrin beta 8): (TS23, RNA in situ) PMID:21267068
- L1cam (L1 cell adhesion molecule): (TS24, immunohistochemistry) PMID:11329126; (TS21, immunohistochemistry) PMID:7514428; 1 more
- Lingo1 (leucine rich repeat and Ig domain containing 1): (TS21, immunohistochemistry) PMID:30201307; (TS23, immunohistochemistry) PMID:30201307; 1 more
- Mobp (myelin-associated oligodendrocytic basic protein): (TS28, RNA in situ) PMID:9272636
- Nes (nestin): (TS22, immunohistochemistry) PMID:38095299
- Nfia (nuclear factor I/A): (TS21, immunohistochemistry) PMID:18335562; (TS20, immunohistochemistry) PMID:18335562
- Ngfr (nerve growth factor receptor (TNFR superfamily, member 16)): (TS22, immunohistochemistry) PMID:30201307; (TS23, immunohistochemistry) PMID:30201307
- Nkx2-2 (NK2 homeobox 2): (TS21, immunohistochemistry) PMID:15240555
- Notum (notum palmitoleoyl-protein carboxylesterase): (TS23, RNA in situ) PMID:21267068
- Nrcam (neuronal cell adhesion molecule): (TS22, immunohistochemistry) PMID:11329126; (TS24, immunohistochemistry) PMID:11329126
- Ntn1 (netrin 1): (TS20, RNA in situ) PMID:30905607; (TS22, RNA in situ) PMID:30905607
- Onecut2 (one cut domain, family member 2): (TS23, RNA in situ) PMID:12971999; (TS20, RNA in situ) PMID:12971999
- Opalin (oligodendrocytic myelin paranodal and inner loop protein): (TS28, RNA in situ) PMID:18490449
- Pax2 (paired box 2): (TS24, immunohistochemistry) PMID:18700968
- Pdgfrb (platelet derived growth factor receptor, beta polypeptide): (TS22, immunohistochemistry) PMID:8011581
- Prox1 (prospero homeobox 1): (TS20, RNA in situ) PMID:7908825
- Six3 (sine oculis-related homeobox 3): (TS21, RNA in situ) PMID:10473118; (TS22, RNA in situ) PMID:8575305
- Six6 (sine oculis-related homeobox 6): (TS21, RNA in situ) PMID:10381575; (TS21, RNA in situ) PMID:10473118; 1 more
- Slc6a4 (solute carrier family 6 (neurotransmitter transporter, serotonin), member 4): (TS24, immunohistochemistry) PMID:20676059
- Tacc3 (transforming, acidic coiled-coil containing protein 3): (TS23, RNA in situ) PMID:21267068
- Tubb3 (tubulin, beta 3 class III): (TS22, immunohistochemistry) PMID:7514428; (TS20, immunohistochemistry) PMID:7514428
- Vax1 (ventral anterior homeobox 1): (TS21, RNA in situ) PMID:9636075
- Wif1 (Wnt inhibitory factor 1): (TS20, RNA in situ) PMID:18586116
- Wnt1 (WNT family member 1): (TS24, RNA in situ) PMID:33188033
- Wnt10a (WNT family member 10A): (TS28, northern) PMID:8875992
- Wnt11 (WNT family member 11): (TS24, RNA in situ) PMID:33188033
- Wnt5a (WNT family member 5A): (TS21, RNA in situ) PMID:33188033; (TS25, RNA in situ) PMID:33188033; 2 more
- Zic2 (zinc finger protein of the cerebellum 2): (TS22, immunohistochemistry) PMID:12799086
